ADENOMAS AND ADENOCARCINOMAS
Homo sapiens, DisGeNET, all sources

UMLS: C1535510
Class: Neoplastic Process

Score below 0.1, mostly text-mined (51):
- CTNNB1 (catenin beta 1)
- APC (APC regulator of Wnt signaling pathway)
- PTGS2 (prostaglandin-endoperoxide synthase 2)
- TP53 (tumor protein p53)
- BCL2 (BCL2 apoptosis regulator)
- BRAF (B-Raf proto-oncogene, serine/threonine kinase)
- KRAS (KRas proto-oncogene, GTPase)
- CD34 (CD34 molecule)
- CD44 (CD44 molecule (IN blood group))
- CD58 (CD58 molecule)
- CDKN2A (cyclin dependent kinase inhibitor 2A)
- CYLD (CYLD lysine 63 deubiquitinase)
- DHCR24 (24-dehydrocholesterol reductase)
- SLC26A3 (solute carrier family 26 member 3)
- ECE1 (endothelin converting enzyme 1)
- EDNRB (endothelin receptor type B)
- ELAVL1 (ELAV like RNA binding protein 1)
- FAP (fibroblast activation protein alpha)
- HIF1A (hypoxia inducible factor 1 subunit alpha)
- HLA-A (major histocompatibility complex, class I, A)
- IGF1 (insulin like growth factor 1)
- KRT7 (keratin 7)
- LYZ (lysozyme)
- MCM2 (minichromosome maintenance complex component 2)
- MT-CO2 (mitochondrially encoded cytochrome c oxidase II)
- MYOD1 (myogenic differentiation 1)
- DRG1 (developmentally regulated GTP binding protein 1)
- NTSR1 (neurotensin receptor 1)
- PCNA (proliferating cell nuclear antigen)
- ABCB1 (ATP binding cassette subfamily B member 1)
- PLK1 (polo like kinase 1)
- PVR (PVR cell adhesion molecule)
- RPE65 (retinoid isomerohydrolase RPE65)
- FSCN1 (fascin actin-bundling protein 1)
- STK11 (serine/threonine kinase 11)
- TGFA (transforming growth factor alpha)
- TPT1 (tumor protein, translationally-controlled 1)
- UVRAG (UV radiation resistance associated)
- VEGFA (vascular endothelial growth factor A)
- XBP1 (X-box binding protein 1)
- ZFP36 (ZFP36 zinc finger CCCH-type)
- TP63 (tumor protein p63)
- APLN (apelin)
- ATG7 (autophagy related 7)
- HTATIP2 (HIV-1 Tat interactive protein 2)
- CKAP4 (cytoskeleton associated protein 4)
- TBC1D9 (TBC1 domain family member 9)
- ACSL5 (acyl-CoA synthetase long chain family member 5)
- CD24 (CD24 molecule)
- MTCO2P12 (MT-CO2 pseudogene 12)
- H3P10 (H3 histone pseudogene 10)
